# Dorsal Excitatory Neuron 9, spinal cord

Organism: Homo sapiens
Source: Human Reference Atlas ASCT+B tables
Organ: spinal cord
References: https://doi.org/10.1016/j.neuron.2023.01.007

Gene markers (3):
TAC1, CARTPT, SOX5

Located in: lumbar spinal cord dorsal horn
